Organism: Homo sapiens
Source: MSigDB 2026.2.Hs, Human Phenotype Ontology

Members (14):
LONP1, GRIN2A, SRPX2, PSAT1, GABRA1, CACNA1A, ATP1A2, YME1L1, PDHA1, SYT1, TBC1D24, UNC13A, PRRT2, SCN1A

Set: HP_EEG_WITH_FOCAL_SHARP_WAVES
EEG with focal sharp waves. EEG with focal sharp transient waves of a duration between 80 and 200 msec. [HPO_CONTRIBUTOR:jalbers]
Exact source: HP:0011196
